cellularization cleavage furrow
Mus musculus, Gene Ontology annotations

A plasma membrane invagination at the site of separation of a multi-nucleate cell or syncytium into individual cells.

Identifier: GO:0110070
Parent terms: is a plasma membrane region
Aspect: cellular component
Evidence codes: IBA biological aspect of ancestor; IEA electronic annotation; ISO sequence orthology; ISS sequence or structural similarity

Genes annotated directly (1):
- Klhdc8b (kelch domain containing 8B): is active in, IBA | located in, ISS; IEA; ISO
